# citrullinemia type II

Organism: Homo sapiens
Source: GenCC gene-disease validity submissions

Genes (1):
- SLC25A13 (solute carrier family 25 member 13): supportive (autosomal recessive, Orphanet) PMID:20301360

Identifier: MONDO:0016603
